GO term: D-arabinose catabolic process
Species: Candida tropicalis MYA-3404
Database: Gene Ontology annotations
Description: The chemical reactions and pathways resulting in the breakdown of D-arabinose, the D-enantiomer of arabino-pentose.
Identifier: GO:0019571
Synonyms: D-arabinose breakdown; D-arabinose catabolism; D-arabinose degradation
Parent terms: is a arabinose catabolic process
Aspect: biological process
Evidence codes: IEA electronic annotation

Genes annotated directly (1):
- ARD (Ardp): acts upstream of or within, IEA
